Transcription factor: FOXS1 (forkhead box S1)
Species: Homo sapiens
Database: ChEA3, ARCHS4 co-expression library
Content: the 300 genes whose expression follows the factor's most closely across public RNA-seq samples

Co-expressed genes (300):
CEACAMP1, POLD2P1, LINC00265-3P, KRT16P3, ARHGAP9, HIGD1B, CCDC3, RFPL4AP5, PHLDB3, ACTN4P1, IGFBP7, BGN, RTL3, PLXDC1, SPATA31A6, INSYN2B, CPXCR1, OR2AI1P, RGS5, PDGFRB, OR10G9, COL4A1, EDNRA, MTCL1P1, GOLGA8G,
HEXIM1, CRYGA, HEYL, JUND, RASL12, REM1, SLC6A12, TAGLN, KCNJ8, PRELP, CALD1, SPARC, RERGL, COL4A2, TBX18, C1QTNF5, CDH11, ITGA11, KCNG1, FOXC2, NOTCH3, MT-ATP8, SEMA5A, DLC1, SLC2AXP1,
BMP1, TGFB1I1, ACTA2, ITGA1, IGHV3-50, HES1, LTBP2, ELK1, SERPINH1, CYP4F44P, FN1, GOLGA8UP, ISLR, TFAP2E, FOXD1, HSPA1A, EFEMP2, GUCY1A2, PCDH18, LOXL1, CYTH3, DCAF8L2, HEY2, MYL9, LAMC3,
PTK7, RETREG2, PLOD1, GOLGA8F, PDLIM7, POLR2J2, PLAC9, RRAS, COX4I2, MEGF6, APLNR, NID1, NUTF2P2, CAVIN3, ITIH5, KLF8P1, ARHGEF17, COL5A1, SYDE1, COXFA4L2, EHD2, CNN1, JUN, CD248, PARVA,
FBLIM1, KRT16P1, FSTL1, HTRA3, LRRC32, DNAJB4, PCDHB7, COL1A1, OR2T27, MICAL2, ANKRD34B, NHERF2, CALHM5, KANK2, FERMT2, ADAMTS12, FTLP12, FOXF2, UBL5P3, SENP3, ENG, ABCC9, NR2F2, CCDC80, FBN1,
DACT1, FOXL1, EBF4, SPATA16, FZD10, MRC2, SELENOM, SNAI2, PXDN, LOXL2, CD151, CHST2, LAMB2, ZNF563, AFAP1, RHOC, TPM2, SOX5P1, GLI1, INSL3, MXRA8, TRPC4, TMPRSS11BNL, PXDC1, LHFPL6,
OR4B2P, PHKA2, TRPC6, LGALS1, RCN3, VSTM4, LPA, STARD13, CAVIN1, SYNPO, SLC38A11, NTF6G, SPATS2L, ACP7, ADGRA2, FKBP10, APCDD1L, TNS2, SMTN, NTN4, USP17L5, CDKN2B, SSC5D, OLFML2A, COL8A1,
POSTN, PCDH10, DNAH8, CCN2, AEBP1, NID2, LDHC, SNX18P13, THBS2, SORBS3, LINC02572, RPS27P18, CREB3L1, MUSTN1, PRSS23, SEPTIN11, ITGB5, USP17L22, FBLN2, COL16A1, PCOLCE, ITGBL1, NFATC4, KCNC1, OR10G4,
HSPA12B, IRAG1, ELN, ADAMTS7, PHLDB1, FSTL3, GPER1, CCN1, ADRA2B, COX7A1, FOXO3B, MAEL, NAMPTP2, C1QTNF1, CATSPERT, IFITM3, MXRA7, FMOD, RHOB, RPS6KA2, KIRREL1, GLIS2, BCS1L, VWA2, COLEC11,
COL1A2, CDC42EP1, SCARF2, EMILIN1, GADD45B, ATP1A2, USP17L27, USP17L28, USP17L29, USP17L30, ADAMTS18, UNC5B, ACTN1, ECE1, LCA5L, MFAP5, LYZL4, PEAR1, GJC1, PPP1R2B, EPS8, SH3PXD2A, RBMS3, PHF2P2, FHL2,
MFGE8, MOCS1, MMP2, EMCN, PALLD, LAMA4, FOXC1, CKAP4, CSPG4, LIMS2, TEAD3, TRAM2, PDHA2, COL9A1, CLIC4, LAMC1, KIF26B, SLC9B1P1, STC2, TSPAN9, GAS6, TCEAL9, TPM4, DCDC2C, GTF2A1L,
COL5A2, GNG12, THAP12P6, TAX1BP3, SLC12A7, MCAM, ITGAV, LMOD1, NOC2LP1, TIMP2, NDST1, SLC25A15P1, FBLN5, LAMB1, MYO1B, FAM114A1, DDR2, P3H3, HIC1, ARHGEF25, DUSP15, TMC3, OR10B1P, GGT5, ADIRF
